# S1pr1

Organism: Mus musculus
Source: miEAA, miRTarBase mature

microRNAs (2):
mmu-miR-181a-5p, mmu-miR-155-5p
